# ITK (IL2 inducible T cell kinase)

Organism: Homo sapiens
Source: KEA3, BioGRID 2021 library
Content: binding partners from BioGRID

Interacting proteins (42):
AHNAK AURKB CBL CD2 CDC37 DOK1 DYNC1I2 EGFR ELOB ERBB2 ERBB3 ERBB4 FASLG FGFR1 FUS FYN GAB1 GAPDHS GRB2 HNRNPK HSP90AA1 HSP90AA5P HSP90AB1 HSP90AB3P IBTK
IKBKG ITK KHDRBS1 KPNA2 LAT LCP2 MET NSUN6 PIK3R1 PLCG1 PPIA PRC1 SMURF1 SOCS1 SPRR2A SRC WAS
